regulation of steroid biosynthetic process
Rattus norvegicus, Gene Ontology annotations

Any process that modulates the frequency, rate or extent of the chemical reactions and pathways resulting in the formation of steroids, compounds with a 1,2,cyclopentanoperhydrophenanthrene nucleus.

Identifier: GO:0050810
Synonyms: regulation of steroid anabolism; regulation of steroid biosynthesis; regulation of steroid formation; regulation of steroid synthesis; regulation of steroidogenesis
Parent terms: is a regulation of steroid metabolic process; is a regulation of lipid biosynthetic process
Regulates: regulates steroid biosynthetic process
Child terms with annotated genes: positive regulation of steroid biosynthetic process (41); negative regulation of steroid biosynthetic process (37); regulation of vitamin D biosynthetic process (6); regulation of bile acid biosynthetic process (11); regulation of steroid hormone biosynthetic process (23); regulation of sterol biosynthetic process (42); regulation of estrogen biosynthetic process (1); regulation of progesterone biosynthetic process (6); regulation of testosterone biosynthetic process (10)
Aspect: biological process
Evidence codes: IBA biological aspect of ancestor; IDA direct assay; IEA electronic annotation; IEP expression pattern; IMP mutant phenotype; ISO sequence orthology; ISS sequence or structural similarity; TAS traceable author statement

Genes annotated directly (8):
- Tspo (translocator protein): involved in, IMP PMID:9974124
- Hsd3b5 (hydroxy-delta-5-steroid dehydrogenase, 3 beta- and steroid delta-isomerase 5): involved in, IDA PMID:4392955
- Asah1 (N-acylsphingosine amidohydrolase 1): involved in, ISS; ISO
- Akr1c3 (aldo-keto reductase family 1, member C3): involved in, IDA PMID:4392955
- Star (steroidogenic acute regulatory protein): acts upstream of or within, ISO | involved in, IBA
- Igfbp7 (insulin-like growth factor binding protein 7): involved in, IMP PMID:17522074
- Lhcgr (luteinizing hormone/choriogonadotropin receptor): involved in, IEP PMID:17241129; IEA
- Nr0b1 (nuclear receptor subfamily 0, group B, member 1): involved in, TAS PMID:15358680

Genes annotated directly: acts upstream of or within, ISO (5):
- Dhh (desert hedgehog signaling molecule)
- Sf1 (splicing factor 1)
- Armc5 (armadillo repeat containing 5)
- Lep (leptin)
- Ddx20 (DEAD-box helicase 20)

Further genes annotated to more specific terms (98):
- Marchf6 (membrane associated ring-CH-type finger 6)
- Prox1 (prospero homeobox 1)
- Egr1 (early growth response 1)
- Qki (QKI, KH domain containing RNA binding)
- Sirt1 (sirtuin 1)
- Mir33 (microRNA 33)
- Mvk (mevalonate kinase)
- Dhcr7 (7-dehydrocholesterol reductase)
- Scp2 (sterol carrier protein 2)
- Nfkb1 (nuclear factor kappa B subunit 1)
- Mir96 (microRNA 96)
- Mapk1 (mitogen activated protein kinase 1)
- LOC134482634 (isopentenyl-diphosphate delta-isomerase 2-like)
- Idi2-ps1 (isopentenyl-diphosphate delta isomerase 2, pseudogene 1)
- Mir125a (microRNA 125a)
- Erlin2 (ER lipid raft associated 2)
- Pex2 (peroxisomal biogenesis factor 2)
- Bmp6 (bone morphogenetic protein 6)
- Insig1 (insulin induced gene 1)
- Mc2r (melanocortin 2 receptor)
- H6pd (hexose-6-phosphate dehydrogenase (glucose 1-dehydrogenase))
- Ggcx (gamma-glutamyl carboxylase)
- Fgf1 (fibroblast growth factor 1)
- Igf2 (insulin-like growth factor 2)
- Cyp7a1 (cytochrome P450 family 7 subfamily A member 1)
- Dkk3 (dickkopf WNT signaling pathway inhibitor 3)
- Snai1 (snail family transcriptional repressor 1)
- Pomc (proopiomelanocortin)
- Dab2 (DAB adaptor protein 2)
- Sec14l2 (SEC14-like lipid binding 2)
- Mir182 (microRNA 182)
- Chlsn (cholesin)
- Igf1r (insulin-like growth factor 1 receptor)
- Erlin1 (ER lipid raft associated 1)
- Ppargc1a (PPARG coactivator 1 alpha)
- Wnt4 (Wnt family member 4)
- Nr3c1 (nuclear receptor subfamily 3, group C, member 1)
- Srebf1 (sterol regulatory element binding transcription factor 1)
- Fdps (farnesyl diphosphate synthase)
- Cmtm2a (CKLF-like MARVEL transmembrane domain containing 2A)
- Aqp8 (aquaporin 8)
- Por (cytochrome p450 oxidoreductase)
- Abcg4 (ATP binding cassette subfamily G member 4)
- Il1a (interleukin 1 alpha)
- Cyp51 (cytochrome P450, family 51)
- Fgfr4 (fibroblast growth factor receptor 4)
- Dkkl1 (dickkopf like acrosomal protein 1)
- Prkaca (protein kinase cAMP-activated catalytic subunit alpha)
- Mir455 (microRNA 455)
- Malrd1 (MAM and LDL receptor class A domain containing 1)
- Snai2 (snail family transcriptional repressor 2)
- Apoe (apolipoprotein E)
- Prkg1 (protein kinase cGMP-dependent 1)
- Fshb (follicle stimulating hormone subunit beta)
- Gh1 (growth hormone 1)
- Cga (glycoprotein hormones, alpha polypeptide)
- Clcn2 (chloride voltage-gated channel 2)
- Gpr146 (G protein-coupled receptor 146)
- Apob (apolipoprotein B)
- Bmp2 (bone morphogenetic protein 2)
- Prl (prolactin)
- LOC134484812 (isopentenyl-diphosphate delta-isomerase 2-like)
- Idi2 (isopentenyl-diphosphate delta isomerase 2)
- Insig2 (insulin induced gene 2)
- Adora2b (adenosine A2B receptor)
- Gfi1 (growth factor independent 1 transcriptional repressor)
- Scap (SREBF chaperone)
- LOC134482635 (isopentenyl-diphosphate delta-isomerase 2-like)
- LOC134482631 (isopentenyl-diphosphate delta-isomerase 2-like)
- Tnf (tumor necrosis factor)
- Stard4 (StAR-related lipid transfer domain containing 4)
- Fgf19 (fibroblast growth factor 19)
- Srebf2 (sterol regulatory element binding transcription factor 2)
- Dgkq (diacylglycerol kinase, theta)
- Rest (RE1-silencing transcription factor)
- Creb1 (cAMP responsive element binding protein 1)
- Mir342 (microRNA 342)
- Npy1r (neuropeptide Y receptor Y1)
- Mir185 (microRNA 185)
- Cyp17a1 (cytochrome P450, family 17, subfamily a, polypeptide 1)
- Fancd2os (FANCD2 opposite strand)
- Ces1d (carboxylesterase 1D)
- Igf1 (insulin-like growth factor 1)
- Hrh1 (histamine receptor H 1)
- Abcg1 (ATP binding cassette subfamily G member 1)
- Ifng (interferon gamma)
- Bglap (bone gamma-carboxyglutamate protein)
- Gnai1 (G protein subunit alpha i1)
- Nr1d1 (nuclear receptor subfamily 1, group D, member 1)
- Bmp5 (bone morphogenetic protein 5)
- Mbtps2 (membrane-bound transcription factor peptidase, site 2)
- Gprc6a (G protein-coupled receptor, class C, group 6, member A)
- Nr5a2 (nuclear receptor subfamily 5, group A, member 2)
- Pde8b (phosphodiesterase 8B)
- Atp1a1 (ATPase Na+/K+ transporting subunit alpha 1)
- Paqr3 (progestin and adipoQ receptor family member 3)
- Mir98 (microRNA 98)
- Lpcat3 (lysophosphatidylcholine acyltransferase 3)
